microRNA set: TMPRSS9
Species: Homo sapiens
Database: miEAA, NPInter mature

microRNAs (3):
hsa-miR-501-3p, hsa-miR-665, hsa-miR-502-5p
